Gene list: zymogen activation
Species: Homo sapiens
Database: Harmonizome dataset GO Biological Process Annotations 2015
Description: The proteolytic processing of an inactive enzyme to an active form. (Gene Ontology, GO_0031638)
Link: http://amigo.geneontology.org/amigo/term/GO:0031638
Set type: biological process

Genes (102):
- ACER2 (alkaline ceramidase 2)
- AIFM1 (apoptosis inducing factor mitochondria associated 1)
- ANP32B (acidic nuclear phosphoprotein 32 family member B)
- APAF1 (apoptotic peptidase activating factor 1)
- APOH (apolipoprotein H)
- ASPH (aspartate beta-hydroxylase)
- BAD (BCL2 associated agonist of cell death)
- BAK1 (BCL2 antagonist/killer 1)
- BAX (BCL2 associated X, apoptosis regulator)
- BCL2L10 (BCL2 like 10)
- BCL2L13 (BCL2 like 13)
- BEX3 (brain expressed X-linked 3)
- BID (BH3 interacting domain death agonist)
- BOK (BCL2 family apoptosis regulator BOK)
- CARD8 (caspase recruitment domain family member 8)
- CASP1 (caspase 1)
- CASP10 (caspase 10)
- CASP14 (caspase 14)
- CASP2 (caspase 2)
- CASP3 (caspase 3)
- CASP7 (caspase 7)
- CASP8 (caspase 8)
- CASP8AP2 (caspase 8 associated protein 2)
- CASP9 (caspase 9)
- CCK (cholecystokinin)
- CDKN1B (cyclin dependent kinase inhibitor 1B)
- CFLAR (CASP8 and FADD like apoptosis regulator)
- CIDEB (cell death inducing DFFA like effector b)
- COL4A3 (collagen type IV alpha 3 chain)
- CRADD (CARD and death domain containing adaptor protein)
- CTSH (cathepsin H)
- CUZD1 (CUB and zona pellucida like domains 1)
- CYCS (cytochrome c, somatic)
- CYFIP2 (cytoplasmic FMR1 interacting protein 2)
- DAP (death associated protein)
- DHCR24 (24-dehydrocholesterol reductase)
- DIABLO (diablo IAP-binding mitochondrial protein)
- DLC1 (DLC1 Rho GTPase activating protein)
- EGLN3 (egl-9 family hypoxia inducible factor 3)
- EIF2AK3 (eukaryotic translation initiation factor 2 alpha kinase 3)
- F11 (coagulation factor XI)
- F12 (coagulation factor XII)
- F2R (coagulation factor II thrombin receptor)
- F3 (coagulation factor III, tissue factor)
- FADD (Fas associated via death domain)
- FAM162A (family with sequence similarity 162 member A)
- FAS (Fas cell surface death receptor)
- FASLG (Fas ligand)
- GGT1 (gamma-glutamyltransferase 1)
- H2BC1 (H2B clustered histone 1)
- HIP1 (huntingtin interacting protein 1)
- HSPD1 (heat shock protein family D (Hsp60) member 1)
- HSPE1 (heat shock protein family E (Hsp10) member 1)
- IFI16 (interferon gamma inducible protein 16)
- IFI27 (interferon alpha inducible protein 27)
- IFT57 (intraflagellar transport 57)
- JAK2 (Janus kinase 2)
- KLKB1 (kallikrein B1)
- LCK (LCK proto-oncogene, Src family tyrosine kinase)
- MAP3K5 (mitogen-activated protein kinase kinase kinase 5)
- MAPK9 (mitogen-activated protein kinase 9)
- MMP14 (matrix metallopeptidase 14)
- MTCH1 (mitochondrial carrier 1)
- MUL1 (mitochondrial E3 ubiquitin protein ligase 1)
- NKX3-1 (NK3 homeobox 1)
- NLRC4 (NLR family CARD domain containing 4)
- NLRP1 (NLR family pyrin domain containing 1)
- NLRP12 (NLR family pyrin domain containing 12)
- NLRP3 (NLR family pyrin domain containing 3)
- NOD1 (nucleotide binding oligomerization domain containing 1)
- P2RX1 (purinergic receptor P2X 1)
- PDCD2 (programmed cell death 2)
- PDCD6 (programmed cell death 6)
- PERP (p53 apoptosis effector related to PMP22)
- PIDD1 (p53-induced death domain protein 1)
- PLAT (plasminogen activator, tissue type)
- PMAIP1 (phorbol-12-myristate-13-acetate-induced protein 1)
- PML (PML nuclear body scaffold)
- PPARG (peroxisome proliferator activated receptor gamma)
- PRSS12 (serine protease 12)
- PRSS3 (serine protease 3)
- PYCARD (PYD and CARD domain containing)
- RACK1 (receptor for activated C kinase 1)
- RIPK1 (receptor interacting serine/threonine kinase 1)
- ROBO1 (roundabout guidance receptor 1)
- RPS27L (ribosomal protein S27 like)
- S100A8 (S100 calcium binding protein A8)
- S100A9 (S100 calcium binding protein A9)
- SENP1 (SUMO specific peptidase 1)
- SMAD3 (SMAD family member 3)
- SNCA (synuclein alpha)
- TBC1D10A (TBC1 domain family member 10A)
- TMPRSS9 (transmembrane serine protease 9)
- TNF (tumor necrosis factor)
- TNFRSF10A (TNF receptor superfamily member 10a)
- TNFRSF10B (TNF receptor superfamily member 10b)
- TNFSF10 (TNF superfamily member 10)
- TNFSF15 (TNF superfamily member 15)
- TRADD (TNFRSF1A associated via death domain)
- TRAF2 (TNF receptor associated factor 2)
- VCP (valosin containing protein)
- XDH (xanthine dehydrogenase)
